Gene list: TG(24:0/16:0/18:3(6Z,9Z,12Z))
Species: Homo sapiens
Database: Harmonizome dataset HMDB Metabolites of Enzymes
Link: http://www.hmdb.ca/metabolites/HMDB47063
Set type: metabolite
Association: protein-metabolite associations by manual literature curation
Measurement: association by literature curation

Genes (34):
APOA1 APOA4 APOA5 APOB APOC3 APOE CD36 CEL CES1 CETP CPT1A CPT1B CPT2 DGAT1 DGAT2 LIPA LIPC LIPE LIPF LIPG LPL MGLL MOGAT1 MOGAT2 MOGAT3
MTTP P4HB PLB1 PNLIP PNLIPRP1 PNLIPRP2 PNPLA3 PNPLA4 SLC27A1
